Disease: atrial heart septal defect 5
Species: Xenopus laevis
Database: Alliance of Genome Resources disease annotations
Description: An atrial heart septal defect type 5 that has material basis in heterozygous mutation in the ACTC1 gene on chromosome 15q14.
Identifier: DOID:0110110
Synonyms: ASD5; atrial septal defect 5
Parent terms: is a autosomal dominant disease; is a atrial heart septal defect
Evidence codes: IEA electronic annotation

Associated genes (2):
- actc1.L (actin, alpha, cardiac muscle 1 L homeolog): implicated via orthology, IEA based on ACTC1 (Hsa)
- actc1.S (actin, alpha, cardiac muscle 1 S homeolog): implicated via orthology, IEA based on ACTC1 (Hsa)
